Organism: Mus musculus
Source: miEAA, GO Annotations indirect mature

microRNAs (60):
- mmu-miR-1843a-5p
- mmu-miR-466l-5p
- mmu-miR-674-5p
- mmu-miR-335-3p
- mmu-miR-31-5p
- mmu-miR-742-3p
- mmu-miR-466a-5p
- mmu-miR-450b-3p
- mmu-miR-466i-3p
- mmu-miR-296-5p
- mmu-miR-324-3p
- mmu-miR-207
- mmu-miR-466i-5p
- mmu-miR-224-5p
- mmu-miR-16-5p
- mmu-miR-106a-5p
- mmu-miR-466h-3p
- mmu-miR-124-3p
- mmu-miR-362-3p
- mmu-miR-184-3p
- mmu-miR-93-5p
- mmu-miR-381-3p
- mmu-miR-692
- mmu-miR-1187
- mmu-miR-223-3p
- mmu-miR-466k
- mmu-miR-466p-5p
- mmu-miR-466d-5p
- mmu-miR-125b-2-3p
- mmu-miR-3095-5p
- mmu-miR-340-5p
- mmu-miR-466e-5p
- mmu-miR-146a-5p
- mmu-miR-15a-5p
- mmu-miR-126a-3p
- mmu-miR-499-5p
- mmu-miR-1955-3p
- mmu-miR-3065-5p
- mmu-miR-149-5p
- mmu-miR-20b-5p
- mmu-miR-466f-3p
- mmu-miR-466l-3p
- mmu-miR-708-5p
- mmu-miR-150-5p
- mmu-miR-29b-3p
- mmu-miR-20a-5p
- mmu-miR-181a-5p
- mmu-miR-7b-5p
- mmu-miR-17-5p
- mmu-miR-1903
- mmu-miR-329-3p
- mmu-miR-693-3p
- mmu-miR-17-3p
- mmu-miR-5101
- mmu-miR-136-5p
- mmu-miR-3473d
- mmu-miR-28a-5p
- mmu-miR-1949
- mmu-miR-140-5p
- mmu-miR-539-3p

microRNA set: positive regulation of protein autophosphorylation (GO:0031954)
